Organism: Mus musculus
Source: Alliance of Genome Resources curated wild-type expression
Aspect: anatomical structure

Genes expressed here (47):
- Abca2 (ATP-binding cassette, sub-family A member 2): (TS28, immunohistochemistry) PMID:22860215
- Adcy1 (adenylate cyclase 1): (TS28, RNA in situ) PMID:15844169
- Adcy8 (adenylate cyclase 8): (TS28, RNA in situ) PMID:15844169
- Ahi1 (Abelson helper integration site 1): (TS28, immunohistochemistry) PMID:18785627
- Ankfn1 (ankyrin-repeat and fibronectin type III domain containing 1): (TS28, knock-in reporter)
- Bcat1 (branched chain aminotransferase 1, cytosolic): (TS27, RNA in situ) PMID:17150414; (TS28, RNA in situ) PMID:17150414
- Cdnf (cerebral dopamine neurotrophic factor): (TS28, immunohistochemistry) PMID:17611540
- Cited1 (Cbp/p300-interacting transactivator with Glu/Asp-rich carboxy-terminal domain 1): (TS27, RNA in situ) PMID:17047318; (TS28, RNA in situ) PMID:17047318
- Clu (clusterin): (TS28, RNA in situ) PMID:18620027
- Cntn6 (contactin 6): (TS28, RNA in situ) PMID:10717476; (TS27, RNA in situ) PMID:10717476
- Cygb (cytoglobin): (TS28, RNA in situ) PMID:16899760
- Dag1 (dystroglycan 1): (TS28, immunohistochemistry) PMID:15351499
- Dbh (dopamine beta hydroxylase): (TS24, RNA in situ) PMID:32094113; (TS28, immunohistochemistry) PMID:22860215; 2 more
- Ddc (dopa decarboxylase): (TS24, RNA in situ) PMID:32094113
- Fktn (fukutin): (TS28, immunohistochemistry) PMID:15351499
- Fos (Fos proto-oncogene, AP-1 transcription factor subunit): (TS27, immunohistochemistry) PMID:33504846; (TS26, immunohistochemistry) PMID:33504846
- Gpr50 (G-protein-coupled receptor 50): (TS28, immunohistochemistry) PMID:22860215
- H13 (histocompatibility 13): (TS28, RNA in situ) PMID:16730383
- H2-M3: (TS28, RNA in situ) PMID:26040564
- Hspb8 (heat shock protein family B (small) member 8): (TS28, RNA in situ) PMID:22213583
- Manf (mesencephalic astrocyte-derived neurotrophic factor): (TS28, RNA in situ) PMID:18718866
- Maoa (monoamine oxidase A): (TS24, RNA in situ) PMID:32094113
- Nxph4 (neurexophilin 4): (TS28, knock-in reporter) PMID:25071457
- Pafah1b1 (platelet-activating factor acetylhydrolase, isoform 1b, subunit 1): (TS28, RNA in situ) PMID:22522921
- Pafah1b3 (platelet-activating factor acetylhydrolase, isoform 1b, subunit 3): (TS28, RNA in situ) PMID:22522921
- Phox2a (paired-like homeobox 2a): (TS24, RNA in situ) PMID:32094113; (TS24, immunohistochemistry) PMID:32094113; 2 more
- Phox2b (paired-like homeobox 2b): (TS24, RNA in situ) PMID:32094113; (TS24, immunohistochemistry) PMID:32094113
- Prkaca (protein kinase, cAMP dependent, catalytic, alpha): (TS28, RNA in situ) PMID:2619996
- Prkacb (protein kinase, cAMP dependent, catalytic, beta): (TS28, RNA in situ) PMID:2619996
- Prkar1a (protein kinase, cAMP dependent regulatory, type I, alpha): (TS28, RNA in situ) PMID:2619996
- Prkar1b (protein kinase, cAMP dependent regulatory, type I beta): (TS28, RNA in situ) PMID:2619996
- Prkar2a (protein kinase, cAMP dependent regulatory, type II alpha): (TS28, RNA in situ) PMID:2619996
- Prkar2b (protein kinase, cAMP dependent regulatory, type II beta): (TS28, RNA in situ) PMID:2619996
- Prmt8 (protein arginine N-methyltransferase 8): (TS28, immunohistochemistry) PMID:19576965
- Rbfox3 (RNA binding protein, fox-1 homolog (C. elegans) 3): (TS28, immunohistochemistry) PMID:22860215
- Rcan1 (regulator of calcineurin 1): (TS28, RNA in situ) PMID:11231093
- Rgs4 (regulator of G-protein signaling 4): (TS28, RNA in situ) PMID:14627646
- Rnf220 (ring finger protein 220): (TS24, RNA in situ) PMID:32094113
- Rtn4r (reticulon 4 receptor): (TS28, RNA in situ) PMID:14664809
- Rtn4rl2 (reticulon 4 receptor-like 2): (TS28, RNA in situ) PMID:14664809
- Six3 (sine oculis-related homeobox 3): (TS27, RNA in situ) PMID:15973738
- Slc17a5 (solute carrier family 17 (anion/sugar transporter), member 5): (TS28, immunohistochemistry) PMID:16023578
- Slc6a2 (solute carrier family 6 (neurotransmitter transporter, noradrenalin), member 2): (TS28, knock-in reporter) PMID:32822608; (TS24, RNA in situ) PMID:32094113
- Tbr1 (T-box brain transcription factor 1): (TS28, RNA in situ) PMID:7619531
- Th (tyrosine hydroxylase): (TS27, immunohistochemistry) PMID:8657308; (TS27, immunohistochemistry) PMID:9697851; 5 more
- Tmeff1 (transmembrane protein with EGF-like and two follistatin-like domains 1): (TS28, RNA in situ) PMID:11025219
- Zc4h2 (zinc finger, C4H2 domain containing): (TS24, immunohistochemistry) PMID:32094113

Structure: locus coeruleus
Identifier: EMAPA:35502
Parent terms: is a brainstem nucleus; part of pons
